# PMC4082364-supp Ddu111 Ddu111Supp table9.xls-Tabelle1-Table S9 MSC WT1Wilms3 - Top 100 Genes Down-Regulated

Organism: Homo sapiens
Source: Enrichr library Rummagene signatures
Set type: gene sets mined from supplementary tables of open-access papers
Resource: https://rummagene.com/

Labelled down (102):
- ARHGAP27 (Rho GTPase activating protein 27)
- ARHGEF7 (Rho guanine nucleotide exchange factor 7)
- AVP (arginine vasopressin)
- BAALC (BAALC binder of MAP3K1 and KLF4)
- BAX (BCL2 associated X, apoptosis regulator)
- BBC3 (BCL2 binding component 3)
- BHLHE23 (basic helix-loop-helix family member e23)
- BMP8A (bone morphogenetic protein 8a)
- BMP8B (bone morphogenetic protein 8b)
- C2CD4B (C2 calcium dependent domain containing 4B)
- CABP7 (calcium binding protein 7)
- CACNA1E (calcium voltage-gated channel subunit alpha1 E)
- CACNA1I (calcium voltage-gated channel subunit alpha1 I)
- CAMK2N2 (calcium/calmodulin dependent protein kinase II inhibitor 2)
- CASKIN1 (CASK interacting protein 1)
- CD86 (CD86 molecule)
- CDC42EP5 (CDC42 effector protein 5)
- CDH24 (cadherin 24)
- CFAP65 (cilia and flagella associated protein 65)
- CGB1 (chorionic gonadotropin subunit beta 1)
- CGB2 (chorionic gonadotropin subunit beta 2)
- CGB3 (chorionic gonadotropin subunit beta 3)
- CGB5 (chorionic gonadotropin subunit beta 5)
- CGB7 (chorionic gonadotropin subunit beta 7)
- CGB8 (chorionic gonadotropin subunit beta 8)
- CKB (creatine kinase B)
- CMIP (c-Maf inducing protein)
- COX17 (cytochrome c oxidase copper chaperone COX17)
- COX6A2 (cytochrome c oxidase subunit 6A2)
- CRHR2 (corticotropin releasing hormone receptor 2)
- CRTC1 (CREB regulated transcription coactivator 1)
- CYP4F3 (cytochrome P450 family 4 subfamily F member 3)
- DEAF1 (DEAF1 transcription factor)
- FBXL17 (F-box and leucine rich repeat protein 17)
- FCRLB (Fc receptor like B)
- FOXN2 (forkhead box N2)
- FOXQ1 (forkhead box Q1)
- GDNF (glial cell derived neurotrophic factor)
- GPR150 (G protein-coupled receptor 150)
- GPR153 (G protein-coupled receptor 153)
- GPSM3 (G protein signaling modulator 3)
- GRIN1 (glutamate ionotropic receptor NMDA type subunit 1)
- GRIN2D (glutamate ionotropic receptor NMDA type subunit 2D)
- H2AC18 (H2A clustered histone 18)
- H2AC19 (H2A clustered histone 19)
- HCN4 (hyperpolarization activated cyclic nucleotide gated potassium channel 4)
- HES7 (hes family bHLH transcription factor 7)
- HLTF (helicase like transcription factor)
- HMBOX1 (homeobox containing 1)
- HRK (harakiri, BCL2 interacting protein)
- HS2ST1 (heparan sulfate 2-O-sulfotransferase 1)
- IER5 (immediate early response 5)
- IFITM5 (interferon induced transmembrane protein 5)
- INAFM1 (InaF motif containing 1)
- IRX5 (iroquois homeobox 5)
- KLF16 (KLF transcription factor 16)
- KMT2C (lysine methyltransferase 2C)
- LBX1 (ladybird homeobox 1)
- LHB (luteinizing hormone subunit beta)
- LRRC2 (leucine rich repeat containing 2)
- LSM14B (LSM family member 14B)
- MAFA (MAF bZIP transcription factor A)
- MEX3D (mex-3 RNA binding family member D)
- MICU3 (mitochondrial calcium uptake 3)
- MTPN (myotrophin)
- NEUROG3 (neurogenin 3)
- NKX2-8 (NK2 homeobox 8)
- NPAS3 (neuronal PAS domain protein 3)
- OTUD7A (OTU deubiquitinase 7A)
- PARD6G (par-6 family cell polarity regulator gamma)
- PCSK1N (proprotein convertase subtilisin/kexin type 1 inhibitor)
- PDPK1 (3-phosphoinositide dependent protein kinase 1)
- PDPK2P (3-phosphoinositide dependent protein kinase 2, pseudogene)
- PHOX2A (paired like homeobox 2A)
- PKN2 (protein kinase N2)
- POU3F3 (POU class 3 homeobox 3)
- PPP6R1 (protein phosphatase 6 regulatory subunit 1)
- PRR5 (proline rich 5)
- PRR7 (proline rich 7, synaptic)
- PTPRE (protein tyrosine phosphatase receptor type E)
- RAP1GAP (RAP1 GTPase activating protein)
- RBM22 (RNA binding motif protein 22)
- RPS28 (ribosomal protein S28)
- SAP25 (Sin3A associated protein 25)
- SCRT2 (scratch family transcriptional repressor 2)
- SLC45A4 (solute carrier family 45 member 4)
- SLC4A4 (solute carrier family 4 member 4)
- SOX1 (SRY-box transcription factor 1)
- SOX3 (SRY-box transcription factor 3)
- SPPL2B (signal peptide peptidase like 2B)
- SYCE1L (synaptonemal complex central element protein 1 like)
- TMEM158 (transmembrane protein 158)
- TNRC18 (trinucleotide repeat containing 18)
- TOM1L2 (target of myb1 like 2 membrane trafficking protein)
- TRIM35 (tripartite motif containing 35)
- TSPAN10 (tetraspanin 10)
- VPS18 (VPS18 core subunit of CORVET and HOPS complexes)
- WNT6 (Wnt family member 6)
- ZFPM1 (zinc finger protein, FOG family member 1)
- ZNF467 (zinc finger protein 467)
- ZNF575 (zinc finger protein 575)
- ZNF579 (zinc finger protein 579)

Study: PMC4082364
